microRNA set: GO0006656 phosphatidylcholine biosynthetic process
Species: Homo sapiens
Database: miEAA, miRWalk GO mature

microRNAs (26):
- hsa-miR-1-3p
- hsa-miR-92a-3p
- hsa-miR-124-3p
- hsa-miR-130b-3p
- hsa-miR-20a-5p
- hsa-miR-375-3p
- hsa-miR-17-5p
- hsa-miR-183-5p
- hsa-miR-19b-3p
- hsa-miR-215-5p
- hsa-miR-30b-5p
- hsa-miR-122-5p
- hsa-miR-23b-3p
- hsa-miR-335-5p
- hsa-miR-149-5p
- hsa-miR-1260b
- hsa-miR-30d-5p
- hsa-miR-155-5p
- hsa-miR-26a-5p
- hsa-miR-1226-3p
- hsa-miR-192-5p
- hsa-miR-26b-5p
- hsa-miR-16-5p
- hsa-miR-769-5p
- hsa-let-7b-5p
- hsa-miR-423-5p
